Gene set: spm
Species: Homo sapiens
Database: Harmonizome dataset GeneRIF Biological Term Annotations
Set type: biological term
Association: gene-biological term associations from literature-supported statements describing functions of genes
Measurement: association by literature curation

Genes (8):
TP53, GSTT1, FAS, CDKN1A, FASLG, GSTM1, GSTP1, TP73
